Organism: Homo sapiens
Source: Harmonizome dataset HMDB Metabolites of Enzymes
Set type: metabolite
Association: protein-metabolite associations by manual literature curation
Measurement: association by literature curation

Genes (34):
- CES1 (carboxylesterase 1)
- CD36 (CD36 molecule (CD36 blood group))
- PNLIPRP1 (pancreatic lipase related protein 1)
- CPT2 (carnitine palmitoyltransferase 2)
- CETP (cholesteryl ester transfer protein)
- LPL (lipoprotein lipase)
- MOGAT1 (monoacylglycerol O-acyltransferase 1)
- SLC27A1 (solute carrier family 27 member 1)
- APOC3 (apolipoprotein C3)
- APOB (apolipoprotein B)
- LIPC (lipase C, hepatic type)
- APOA1 (apolipoprotein A1)
- PLB1 (phospholipase B1)
- MGLL (monoglyceride lipase)
- APOA4 (apolipoprotein A4)
- DGAT1 (diacylglycerol O-acyltransferase 1)
- APOA5 (apolipoprotein A5)
- LIPA (lipase A, lysosomal acid type)
- MTTP (microsomal triglyceride transfer protein)
- PNPLA3 (patatin like domain 3, 1-acylglycerol-3-phosphate O-acyltransferase)
- LIPF (lipase F, gastric type)
- LIPG (lipase G, endothelial type)
- LIPE (lipase E, hormone sensitive type)
- CEL (carboxyl ester lipase)
- DGAT2 (diacylglycerol O-acyltransferase 2)
- CPT1B (carnitine palmitoyltransferase 1B)
- P4HB (prolyl 4-hydroxylase subunit beta)
- APOE (apolipoprotein E)
- MOGAT2 (monoacylglycerol O-acyltransferase 2)
- PNPLA4 (patatin like domain 4, phospholipase and triacylglycerol lipase)
- PNLIP (pancreatic lipase)
- CPT1A (carnitine palmitoyltransferase 1A)
- PNLIPRP2 (pancreatic lipase related protein 2 (gene/pseudogene))
- MOGAT3 (monoacylglycerol O-acyltransferase 3)

Gene list: TG(20:3n6/22:2(13Z,16Z)/18:3(9Z,12Z,15Z))
Link: http://www.hmdb.ca/metabolites/HMDB53898
